GO term: (S)-2-hydroxyglutarate dehydrogenase activity
Species: Xenopus tropicalis
Database: Gene Ontology annotations
Description: Catalysis of the reaction: (S)-2-hydroxyglutarate + acceptor = 2-oxoglutarate + reduced acceptor.
Identifier: GO:0047545
Parent terms: is a oxidoreductase activity, acting on CH-OH group of donors
Aspect: molecular function
Evidence codes: IBA biological aspect of ancestor; IEA electronic annotation

Genes annotated directly (1):
- l2hgdh (L-2-hydroxyglutarate dehydrogenase): enables, IEA; IBA
